GO term: aconitate decarboxylase activity
Species: Canis lupus familiaris
Database: Gene Ontology annotations
Description: Catalysis of the reaction: cis-aconitate + H+ = CO2 + itaconate.
Identifier: GO:0047613
Parent terms: is a carboxy-lyase activity
Aspect: molecular function
Evidence codes: IBA biological aspect of ancestor; IEA electronic annotation

Genes annotated directly (1):
- ACOD1 (aconitate decarboxylase 1): enables, IEA; IBA
